Organism: Homo sapiens
Source: Rat Genome Database disease ontology annotations
Evidence codes: IAGP association of genotype and phenotype; IDA direct assay

Genes annotated directly (3):
- PPARGC1A (PPARG coactivator 1 alpha): treatment, IDA PMID:23166610
- MFHAS1 (multifunctional ROCO family signaling regulator 1): IAGP from ClinVar; IAGP from ClinVar PMID:25741868
- RECQL4 (RecQ like helicase 4): IAGP from ClinVar PMID:12734318

Further genes annotated to more specific terms (1):
CREB1

Disease: malignant fibrous histiocytoma
The most commonly diagnosed soft tissue sarcoma. It is a neoplasm with a fibrohistiocytic appearance found chiefly in later adult life, with peak incidence in the 7th decade.
Identifier: DOID:1907
Synonyms: Fibroxanthosarcoma; malignant fibrohistiocytic tumor; malignant fibrohistiocytic tumors; malignant fibrous histiocytomas; malignant fibroxanthoma; MFH
Parent terms: is a sarcoma; is a histiocytoma; is a undifferentiated sarcoma
Child terms with annotated genes: Angiomatoid Fibrous Histiocytoma (1)
